Gene set: intergeniculate leaflet
Species: Mus musculus
Database: Enrichr library Allen Brain Atlas
Set type: genes expressed above or below the brain average in a brain structure
Resource: http://www.brain-map.org/

Up-regulated or higher (301):
Gpr3, Pycr2, Thpo, Borcs5, Herc6, Gtf2i, Arhgef26, Ccdc157, Adarb2, Nup35, Plcb2, Lnx1, Ankmy1, Lss, Ehf, Or51f2, Wdr72, Igfals, Or9a2, Rora, Cdh24, Il9r, Cd28, Fkbp10, Aldh6a1,
Tent4b, Rasl11a, Ppard, Mindy3, Rasgrp4, Gabra5, Pax6, Tm7sf3, Agpat3, Rtp2, Thsd4, Ptprg, Sfmbt2, Uhrf2, Cdnf, Telo2, Tnmd, Ucn3, Cyb5r4, Wdr36, Knl1, Pkhd1l1, C19ORF18, Nsmce3, Acsl4,
Galnt17, Myo1h, Cog4, Spata4, Otulinl, Mgat4c, Unc5c, Syce2, Gzma, Iah1, Ppp1r27, Irf6, Camk1d, Dmrta1, Tcn2, Palld, Tdo2, Extl3, Nek1, Eif2s1, St7, Lmo7, Cecr2, Ccdc63, Abhd16b,
Pakap, Higd1c, Ezr, Tle1, Casz1, Egfl7, Abhd12b, Zxdc, Nat8, Atm, Cpa3, TAS2R4, Osmr, Dpy19l2, Chchd5, Pabpc1, Krt27, Hsf5, Ap1s3, Prkcd, Nectin3, Aif1, Utp25, Prss35, Foxn2,
CCDC169-SOHLH2, Dio2, C18ORF8, Rap1b, Rbp2, Ptchd3, Raver2, ZNF616, Plekha7, Clvs2, Rabgap1l, Adamts15, Trim33, Npas4, Or4k2, Nr4a3, Dytn, Gale, Haus6, Scin, Csrp1, Zcwpw1, Ramp3, Pstpip2, Kcnj13,
Il17re, Osbpl5, Pheta2, Iqch, Klhl28, Usp26, Cetn1, Ak4, Nags, Sh3bp5, Xylt2, Mrps24, Tab2, TMEM110-MUSTN1, Lef1, Slc44a5, CXORF65, Aspdh, As3mt, Rab37, Fuca1, Cdc14b, Tnnt1, Syt9, Pcdha2,
Agk, Mvd, Lag3, Gip, Tmprss3, Ush2a, Tafa4, Vangl1, ZNF502, Mrpl1, OR11A1, Omd, Mrc1, Mrps11, Rpl18a, Pkp2, Thyn1, Tdrd5, Tnfrsf25, Frzb, Cd93, Aasdh, Gjc1, Trp73, Nup37,
Ero1b, Mcat, C1ORF123, Usp51, Bok, Slc4a7, Inpp4b, Npy2r, Ap3d1, Crls1, Wrn, Ckap4, Dcakd, Sema6a, Rilp, Pnliprp2, Tcf7l2, Ttll6, Lats2, Crispld1, Bbx, Vav1, Clec10a, F2r, Sfswap,
Ctrc, Eml3, Med12, SAA2-SAA4, Traip, Dcaf4, Pou4f3, Pef1, Recql5, Sh3d19, Uqcrc2, Sipa1l3, Themis, Ston1, Qrfpr, Cpne4, Rapgef6, Irag1, Zp3, Socs6, Mtmr12, Scarb1, Ppm1m, Ywhaq, Eef1akmt2,
Tanc1, Fem1c, Mgat4a, Pgm5, Col1a1, Fbxl8, Olfml1, C1ORF228, Unc13c, Grm1, Smad6, Bcl7c, Adcy9, Prrx1, Tprg1, Arl1, Creb5, Surf6, Itih2, Il27ra, Aqp1, Serpinb2, Eif5a, Kcns3, Ripply2,
Tnfaip8l3, Spag6, Ddx25, Clptm1l, Rhbg, Wdr5, Lrrc38, Tbc1d7, Pfkfb2, Far2, Cfap70, Nars2, Tbc1d14, Ccno, Psmd6, Echdc2, Fbxl21, C9ORF135, Siral2, CHST6, Hoxd4, Tiprl, Apol6, Baz1b, C3ORF18,
Nrp1, Fyn, Plekhg1, Pir, Ptpn3, Irf2, Ankrd22, C21ORF91, Ern2, Pnpla1, Prdm6, Sra1, OR7C2, Ppp1r3g, Slitrk6, Ppp4r4, Ptbp2, Pyroxd2, Vipr2, Cpt1c, Il1r1, Samd5, Foxd1, Rgs16, Sema5a,
Epha7

Down-regulated or lower (300):
Cpsf2, Srd5a3, Rgma, Styxl1, Sorcs1, Hoxb6, Dnaaf5, Slc25a24, Ppl, Usp50, Rtn4ip1, Gimap4, Bpi, Stambpl1, Cdkn1a, Tnfrsf13c, Fam76a, Dppa4, Lipt1, Hoxa3, Lrrc4b, Hmgb4, Tpbg, Slc26a8, Sox5,
Ghr, Grb7, Cpne3, Grem1, Atg7, Cyp1a1, Pnlip, Chpt1, Cxcr2, Got1l1, Edem1, Krt75, Bex3, Pacc1, ERVFRD-1, Kctd8, Wdr46, Tyms, Nuak1, Plp2, ZNF688, Col2a1, Fxyd5, Dnaaf11, Slc1a4,
Cd69, Rhbdl3, Naa10, Sowahb, Prkag3, Amhr2, Slc25a15, Pym1, Foxf2, Tcf15, Drc10, Slc19a2, Adora3, Cxcl3, Mettl14, Xpnpep2, Tmem239, Cln6, Klk14, Ubqln2, SULT1C3, Pdyn, Kdelr2, Vars1, LOC101929469,
Tspan6, Mospd3, Ccl11, Zc3hc1, Smpdl3a, Susd2, Phox2a, Mrps23, Kcnmb1, Nudt16, Dio1, Aplf, Hes7, Lrrc10, Foxs1, Gpr85, Emilin2, Pik3cg, Catsper3, Acrbp, Mapk12, Chaf1b, Ift172, Rpa2, Aldh1l2,
B4galnt2, Wbp2nl, Fam78b, Thumpd2, Susd3, C16ORF62, Grhl2, Fgf23, Oat, Ubiad1, Golga5, Cabp4, Tspan32, Ift27, Pik3ap1, Myo10, Actbl2, Socs3, Stx16, Doc2a, Capsl, Sell, Cd80, Adam28, Impdh1,
Cd180, Herc4, Cpxm1, Cimap1c, Hnmt, Adcyap1, Prop1, Fpgs, Phf8, Dnlz, Klhl14, Itga2b, Cftr, Myot, Med18, Zfp354a, Cdc50b, Aldh16a1, Vill, Slc7a6os, Isg15, Marchf4, Slc30a1, Drc3, Hck,
Asb15, Rfc3, Gpx5, Il20, Mrpl24, Gdf3, Lair1, Cd300ld, Cpne1, Scamp3, Arvcf, Hoxc11, Mto1, Rel, Clec1a, Stk40, Sh2d1b1, KIAA1462, Angptl3, Wdfy4, Gc, Pla2g4a, ZNF266, Ndufb4, Ftmt,
Yars2, C11ORF73, Prokr2, Slc10a7, Hesx1, Zmpste24, Aqp8, Specc1l, Ceacam19, Gtse1, Brd8, Laptm5, Hexim2, C9ORF171, Hspa13, Dmtf1, Dach2, Lsm10, Ddit4l, Casp3, Bmp10, Otx1, Igsf1, Etaa1, Olfm2,
Pak4, Stk11ip, Isg20, Tmem132d, Ankfn1, Spag11b, Mia2, Pskh1, Tmem231, Txndc17, Letm2, Tmco5a, Fosl1, Tsc22d1, Pmepa1, St6galnac4, Nubp2, Upb1, Lin28b, Rpap1, LGALS9B, Abcc12, Zfp879, Dll4, Nudcd2,
Atoh1, Tapbp, Fastkd5, Hmmr, Ppih, Zfp661, Cln3, Ccne2, Sh2b2, Pnma5, Syt4, Cimip2b, Nt5dc1, Rc3h1, Ubash3a, Kcnj8, Klkb1, Trex1, Hoxc6, Bsdc1, Bbox1, Cd300lg, Cdk15, Nsun3, Mvk,
Zfand2a, Mmp7, Avpr1a, Dand5, Tshz2, Insl5, Zbtb25, Nmb, Slpi, Cacng4, Slc13a1, Bank1, Tigd3, Nanos3, Fig4, Csn2, Apoc2, Ralb, Flrt1, Trim56, MGC50722, Brca1, Nme5, St6galnac1, Itga2,
Mat1a, Gnai3, Irx3, Pld2, Epo, Klhl1, Lrrc43, C20ORF194, Pudp, Epyc, Plcb3, Itga10, Gdpd3, Mospd1, Dact2, Myh7, Mrpl19, Cpt1a, F2rl2, Xirp2, Brd3, Nfkb2, Ftcd, Ptf1a, Zfp82
